Organism: Homo sapiens
Source: ChEA3 tissue library, innate immunity
Content: genes co-expressed with the factor in samples of this tissue

Co-expressed genes (300):
GSAP, TENT2, ARHGAP31, N4BP1, DOCK4, HIPK3, SPPL2A, SGK3, GPR141, SLC25A24, SLC11A2, WASHC4, TLR4, PCGF5, ABI1, BLTP3A, ANO6, ARHGEF11, RAB39A, CARD6, SMCR8, EFR3A, MORC3, PSEN1, CRYBG1,
PARP14, NCOA4, FAM91A1, PATL1, APOL6, DTX3L, CHUK, PTPRC, RP2, IQGAP1, ZNFX1, NFE2L2, FUT4, NSUN3, TICAM2, PICALM, PIK3AP1, SLFN12, PLEKHF2, TMEM123, MAP3K5, TBC1D2B, SUSD6, TLDC2, GORAB,
PHACTR2, PPP1R3D, BACH1, TMED5, NCF2, DMXL2, MCTP1, PTPRJ, IFIH1, TLR1, RFFL, GNS, TBK1, CMTM6, ERAP1, MITF, TRIP12, RGL1, FPR3, ESR1, ELF1, GNB4, LYN, BLZF1, PARP12,
NFE2L3, CAST, MAGT1, SCYL2, ARSB, SGTB, KDM7A, TANK, JAK2, XRN1, DDX60L, USP15, GPD2, RNF213, MTMR6, ZFYVE16, NBN, ZDHHC5, SDCBP, SEC23IP, FBXL3, SAMTOR, LEPROT, CMPK2, TRAM1,
RAP2C, DRAM1, FPGT, IL10RA, NEK7, MGAT2, SAMD9, RNF13, KHNYN, ATP13A3, CYLD, CCR5, PARP9, TMEM106A, LACTB, ATF6, NT5C2, TLR8, MOB3C, RASSF3, ADCY7, ABL2, ELF4, CTSS, VPS54,
RIC1, IRF2, CD84, VCPIP1, CCR1, EOGT, PSTPIP2, BAZ1A, SLC30A1, ATP6V1B2, CCNYL1, SLC71A2, ACTR3, MOB1A, AP3B1, M6PR, RNFT1, TRIM14, EXOC8, GCH1, PLA2G7, PDCD1LG2, SH3BGRL, PLSCR1, HBP1,
XAF1, LAP3, RP11-686D22.3, DDX60, TNFSF13B, TRAPPC10, STAT2, DSE, MBNL1, DICER1, EFCAB14, VRK2, ZNRF2, CASP10, MICB, RIGI, EHD4, IFI44, CASP4, PI4K2B, GVINP1, CD80, FNDC3B, PLEKHA2, UBE2Z,
EMILIN2, ZNF267, RBM47, TDRD7, TMEM62, TBC1D23, DAPK1, CGAS, NOTCH2, ARPC5, CD53, ISY1-RAB43, NEU3, IFIT1, ARL8B, CLEC7A, GBP3, DMXL1, TRIM26, LARP4B, CYBB, IQGAP2, SIRPA, GNPTAB, IFIT5,
RNF144B, OTUD4, IL7R, DGKH, EXOC1, DPYD, OAS3, ACSL1, SLC26A2, BRCA2, SLC41A2, NPTN, SIGLEC1, ABCC1, EPG5, ZFYVE26, CD46, NBPF19, IFIT3, SLC31A2, KLF9, C3orf38, TM9SF2, OSTM1, CD274,
SGMS1, TNFAIP2, USO1, PDE4DIP, IFNAR1, NAT1, OGFRL1, LIG4, B2M, RPS6KA3, PRKAA1, ST3GAL1, ACSL4, ABRAXAS2, MR1, CD44, USP25, FAM111A, RNF19B, ITPRIPL2, PLEK, TPMT, TENT5A, MCMBP, SP140L,
CLIC4, TAP2, ELOVL7, TRPA1, MTF1, MYOF, FMN1, LHFPL2, RBM43, HERC6, SRFBP1, CYP1B1, ADPGK, HIF1A, LRCH1, TOR1B, RSAD2, SRGN, NR3C1, FLVCR2, NUP98, PARP4, CFLAR, SGPP1, GBP1,
ABHD3, B4GALT1, SKAP2, GOLT1B, PLEKHB2, CSGALNACT2, NCR3LG1, BTN2A3P, RNF114, MX2, DNAJC25-GNG10, SNX10, RECQL, UEVLD, PDLIM5, STAT1, SLC25A43, POLK, SHLD2, RASGRP1, RIN2, SP100, FGD6, RP11-611O2.3, CHM

Transcription factor: TFEC (transcription factor EC)
